Organism: Rattus norvegicus
Source: Rat Genome Database disease ontology annotations
Evidence codes: ISO sequence orthology

Genes annotated directly (3):
- Cox7b (cytochrome c oxidase subunit 7B): ISO from CTD
- Hccs (holocytochrome c synthase): ISO from CTD; ISO from OMIM; ISO from ClinVar PMID:17033964
- Ndufb11 (NADH:ubiquinone oxidoreductase subunit B11): ISO from CTD; ISO from ClinVar PMID:25741868

Disease: linear skin defects with multiple congenital anomalies 1
A syndromic microphthalmia characterized by unilateral or bilateral microphthalmia and linear skin defects on the face and neck in females and in utero lethality in males that has material basis in heterozygous or hemizygous mutation in the HCCS gene on chromosome Xp22.2.
Identifier: DOID:0111808
Synonyms: LSDMCA1; MCOPS7; microphthalmia, dermal aplasia, and sclerocornea; microphthalmia-dermal aplasia-sclerocornea syndrome; microphthalmia with linear skin defect syndrome; microphthalmia with linear skin lesions syndrome
Parent terms: is a X-linked dominant disease; is a syndromic microphthalmia; is a MLS syndrome
